sas-5
Caenorhabditis elegans, WormEnrichr library PPI Hubs BioGRID 2018

Set type: interaction partners of the named gene

Genes (10):
sorb-1, sas-5, imb-2, alp-1, npp-13, npp-2, zyg-8, mpk-1, imb-3, sas-6
